Joubert syndrome 5
Xenopus tropicalis, Alliance of Genome Resources disease annotations

A Joubert syndrome that has material basis in mutation in the CEP290 gene on chromosome 12q21.

Identifier: DOID:0111000
Synonyms: JBTS5
Parent terms: is a Joubert syndrome; is a ocular motility disease; is a kidney disease; is a Muscle Hypotonia
Evidence codes: IEA electronic annotation

Associated genes (1):
- cep290 (centrosomal protein 290): implicated via orthology, IEA based on CEP290 (Hsa), Cep290 (Mmu)
